# B-H2

Organism: Drosophila melanogaster
Source: FlyEnrichr library GO Biological Process 2018
Set type: genes annotated to a Gene Ontology biological process

Genes (142):
- sr (stripe)
- B-H1 (BarH1)
- osa (osa)
- CG17806 (uncharacterized protein)
- Mrtf (Myocardin-related transcription factor)
- CG8119 (uncharacterized protein)
- Crtc (CREB-regulated transcription coactivator)
- hay (haywire)
- dlg1 (discs large 1)
- prd (paired)
- EcR (Ecdysone receptor)
- zen (zerknullt)
- Abd-B (Abdominal B)
- CG8312 (uncharacterized protein)
- Sgf11 (SAGA associated factor 11kDa)
- Sox102F (Sox102F)
- ase (asense)
- CG12299 (uncharacterized protein)
- tj (traffic jam)
- ato (atonal)
- sima (similar)
- croc (crocodile)
- gem (gemini)
- CG6118 (uncharacterized protein)
- CG45071 (uncharacterized protein)
- btn (buttonless)
- Wdr92 (WD repeat domain 92)
- jing (jing)
- lmd (lame duck)
- Deaf1 (Deformed epidermal autoregulatory factor-1)
- p53 (p53)
- btd (buttonhead)
- sc (scute)
- sens (senseless)
- Saf-B (Scaffold attachment factor B)
- FoxL1 (Forkhead box L1)
- Caf1-55 (Chromatin assembly factor 1, p55 subunit)
- lov (jim lovell)
- Lpt (Lost PHDs of trr)
- crol (crooked legs)
- comr (cookie monster)
- Oamb (Octopamine receptor in mushroom bodies)
- MrgBP (MRG/MORF4L binding protein)
- mor (moira)
- BRWD3 (BRWD3)
- arm (armadillo)
- CycK (Cyclin K)
- E(Pc) (Enhancer of Polycomb)
- CG12054 (uncharacterized protein)
- vg (vestigial)
- CG8478 (uncharacterized protein)
- NC2alpha (Negative Cofactor 2alpha)
- Lis-1 (Lissencephaly-1)
- cyc (cycle)
- RAF2 (RING-associated factor 2)
- CG16779 (uncharacterized protein)
- klu (klumpfuss)
- CG6276 (uncharacterized protein)
- Nup50 (Nucleoporin 50kD)
- Polr2D (RNA polymerase II subunit D)
- gce (germ cell-expressed bHLH-PAS)
- CycH (Cyclin H)
- Su(var)3-3 (Suppressor of variegation 3-3)
- TfAP-2 (Transcription factor AP-2)
- CG9948 (uncharacterized protein)
- dmrt99B (doublesex-Mab related 99B)
- Ncoa6 (Nuclear receptor coactivator 6)
- Dsp1 (Dorsal switch protein 1)
- CG43058 (uncharacterized protein)
- Aatf (Apoptosis antagonizing transcription factor)
- GluRIIC (Glutamate receptor IIC)
- Rbf2 (Retinoblastoma-family protein 2)
- sd (scalloped)
- Spt20 (Spt20)
- Psc (Posterior sex combs)
- simj (simjang)
- CycC (Cyclin C)
- CG14220 (uncharacterized protein)
- Cyp40 (Cyclophilin 40)
- key (kenny)
- Zif (Zinc-finger protein)
- CG34376 (uncharacterized protein)
- run (runt)
- byn (brachyenteron)
- Phs (Phaser)
- psq (pipsqueak)
- opa (odd paired)
- gbb (glass bottom boat)
- CG7368 (uncharacterized protein)
- sv (shaven)
- xmas (xmas)
- lok (loki)
- ss (spineless)
- Fcp1 (TFIIF-interacting CTD phosphatase)
- GluRIIA (Glutamate receptor IIA)
- CG11398 (uncharacterized protein)
- Ssu72 (Ssu72 CTD phosphatase)
- Sec13 (Secretory 13)
- CG7691 (uncharacterized protein)
- so (sine oculis)
- sisA (sisterless A)
- CG8677 (uncharacterized protein)
- Mnn1 (Menin 1)
- CG1603 (uncharacterized protein)
- l(1)sc (lethal of scute)
- phtf (phtf)
- mof (males absent on the first)
- lin (lines)
- Mat1 (Menage a trois 1)
- ara (araucan)
- her (hermaphrodite)
- kis (kismet)
- indra (indra)
- lolal (lola like)
- GluRIIE (Glutamate receptor IIE)
- l(3)neo38 (lethal (3) neo38)
- Pk34A (Protein kinase at 34A)
- mle (maleless)
- Rcd5 (Reduction in Cnn dots 5)
- CG12236 (uncharacterized protein)
- Ssdp (Sequence-specific single-stranded DNA-binding protein)
- Nf-YC (Nuclear factor Y-box C)
- GluRIIB (Glutamate receptor IIB)
- Asx (Additional sex combs)
- dar1 (dendritic arbor reduction 1)
- CG34183 (uncharacterized protein)
- Mnt (Mnt)
- CG14655 (uncharacterized protein)
- CG9899 (uncharacterized protein)
- gcm (glial cells missing)
- dmrt93B (doublesex-Mab related 93B)
- CG1965 (uncharacterized protein)
- CG8765 (uncharacterized protein)
- GluRIID (Glutamate receptor IID)
- Brms1 (BRMS1 transcriptional repressor)
- CG5098 (uncharacterized protein)
- e(y)2b (enhancer of yellow 2b)
- wda (will decrease acetylation)
- Neto (Neuropilin and tolloid-like)
- cwo (clockwork orange)
- CG1602 (uncharacterized protein)
- Tl (Toll)
